Organism: Caenorhabditis elegans
Source: Alliance of Genome Resources disease annotations
Evidence codes: IEA electronic annotation

Associated genes (1):
- sec-23 (Protein transport protein SEC23): implicated via orthology, IEA based on SEC23 (Sce), SEC23B (Hsa)

Disease: congenital dyserythropoietic anemia type II
A congenital dyserythropoietic anemia characterized by mild to severe anemia, bi- and multinucleated erythroblasts in bone marrow, jaundice and splenomegaly and may lead to liver iron overload and gallstones that has material basis in homozygous or compound heterozygous mutation in the SEC23B gene on chromosome 20p11.23.
Identifier: DOID:0111401
Synonyms: CDA II; CDAN2; CDA type 2; CDA type II; congenital dyserythropoietic anaemia type 2; congenital dyserythropoietic anaemia type II
Parent terms: is a autosomal recessive disease; is a congenital dyserythropoietic anemia
